# regulation of melanosome transport

Organism: Danio rerio
Source: Gene Ontology annotations
Aspect: biological process
Evidence codes: IMP mutant phenotype

Any process that modulates the frequency, rate or extent of melanosome transport.

Genes annotated directly (1):
- ube3d (ubiquitin protein ligase E3D): acts upstream of or within, IMP PMID:32200270

Identifier: GO:1902908
Parent terms: is a regulation of cellular process; is a regulation of transport
Regulates: regulates melanosome transport
